Econazole nitrate
Homo sapiens, DSigDB

Evidence: text mining of abstracts

Genes named with it (6):
- PLA2G4A (phospholipase A2 group IVA): PMID 22135909, 22425810, 21793326, 21793323, 21793331, 21205218
- ONECUT2 (one cut homeobox 2): PMID 23318710, 22135909, 22425810, 21205218, 21619449, 23829777
- PRDX2 (peroxiredoxin 2): PMID 23318710, 22579810, 23384009, 23613483, 23685796, 22653687
- SLC25A20 (solute carrier family 25 member 20): PMID 22135909, 22425810, 21793326, 21793323, 21793331, 24495178
- PGP (phosphoglycolate phosphatase): PMID 22579810, 23347013, 22480511, 22845469, 21995587, 21619449
- AURKB (aurora kinase B): PMID 23613483, 23347013, 22480511, 22458924, 21995587, 21619449
